# sulfur compound biosynthetic process (GO:0044272)

Organism: Caenorhabditis elegans
Source: WormEnrichr library GO Biological Process AutoRIF
Set type: genes linked to the term through PubMed papers that mention both

Genes (37):
avr-14, ced-13, unc-38, lite-1, set-16, eat-2, nhr-25, lev-1, skn-1, hsp-16.2, clk-1, unc-63, daf-16, idhg-1, unc-49, bus-8, acr-8, daf-2, act-2, alkb-8, set-2, daf-28, tax-2, dhrs-4, set-1,
unc-29, swip-10, lev-8, egl-1, dpy-21, nfyb-1, avr-15, glf-1, glc-1, age-1, nprl-2, anmt-1
